ATAZANAVIR
Homo sapiens, Probes & Drugs

Targets (15):
- NR1I2 (nuclear receptor subfamily 1 group I member 2): biochemical pActivity 4.55
- SLCO1B3 (solute carrier organic anion transporter family member 1B3): cellular pActivity 6.42
- UGT1A1 (UDP glucuronosyltransferase family 1 member A1): biochemical pActivity 6.37
- ERVW-4 (endogenous retrovirus group W member 4): inhibitor, modulator; biochemical pActivity 9.63; drug target
- CCKAR (cholecystokinin A receptor): biochemical pActivity 4.75
- ABCG2 (ATP binding cassette subfamily G member 2 (JR blood group)): cellular pActivity 4.16
- ABCB1 (ATP binding cassette subfamily B member 1): cellular pActivity 4.17
- GHSR (growth hormone secretagogue receptor): biochemical pActivity 4.97
- SLCO1B1 (solute carrier organic anion transporter family member 1B1): cellular pActivity 5.87
- REP: biochemical pActivity 6.15
- MLNR (motilin receptor): biochemical pActivity 5.19
- SLCO2B1 (solute carrier organic anion transporter family member 2B1): cellular pActivity 5.28
- GAG-POL: modulator
- ABCB11 (ATP binding cassette subfamily B member 11): biochemical pActivity 5.7
- OPRK1 (opioid receptor kappa 1): biochemical pActivity 5.97
